GO term: intraciliary transport
Species: Xenopus tropicalis
Database: Gene Ontology annotations
Description: The bidirectional movement of large protein complexes along microtubules within a cilium, mediated by motor proteins.
Identifier: GO:0042073
Synonyms: intraflagellar transport; intraflagellar transport involved in cilium organization; intraflagellar transport involved in microtubule-based flagellum organisation
Parent terms: is a transport along microtubule; part of cilium organization
Child terms with annotated genes: intraciliary anterograde transport (1); intraciliary retrograde transport (9); intraciliary transport involved in cilium assembly (6)
Aspect: biological process
Evidence codes: IBA biological aspect of ancestor; IEA electronic annotation; ISS sequence or structural similarity

Genes annotated directly (9):
- ift122 (intraflagellar transport 122): acts upstream of or within, ISS
- ift56 (intraflagellar transport 56): acts upstream of or within, ISS
- ift74 (intraflagellar transport 74): acts upstream of or within, IEA
- daw1 (dynein assembly factor with WDR repeat domains 1): acts upstream of or within positive effect, ISS
- ift25 (intraflagellar transport 25): acts upstream of or within, IEA
- ift46 (intraflagellar transport 46): acts upstream of or within, IEA | involved in, IBA
- dync2i1 (dynein 2 intermediate chain 1): acts upstream of or within, IEA
- ift81 (intraflagellar transport 81): acts upstream of or within, IEA | involved in, IBA
- ift70a (intraflagellar transport 70a): acts upstream of or within, ISS; IEA | involved in, IBA

Genes annotated directly: involved in, IBA (11):
LOC100497171, ift27, ift172, lca5, cilk1, mak, ift57, itf54, ift52, dync2i2, ift88

Further genes annotated to more specific terms (11):
cep131, dync2li1, dynll1, ift140, ift43, ssx2ip, ssx2ipl, ttc21a, ttc21b, wdr19, wdr35
